GO term: cell communication by electrical coupling
Species: Rattus norvegicus
Database: Gene Ontology annotations
Description: The process that mediates signaling interactions between one cell and another cell by transfer of current between their adjacent cytoplasms via intercellular protein channels.
Identifier: GO:0010644
Parent terms: is a cell communication
Child terms with annotated genes: cell communication by electrical coupling involved in cardiac conduction (5)
Aspect: biological process
Evidence codes: IBA biological aspect of ancestor; IDA direct assay; IEA electronic annotation; IMP mutant phenotype; ISO sequence orthology

Genes annotated directly (8):
- Dbn1 (drebrin 1): acts upstream of or within, ISO
- Gja1 (gap junction protein, alpha 1): acts upstream of or within, ISO | involved in, IBA; ISO
- Gja5 (gap junction protein, alpha 5): involved in, IDA PMID:7554128
- Gja6 (gap junction protein, alpha 6): involved in, IBA
- Gjb2 (gap junction protein, beta 2): involved in, IEA
- Gjb6 (gap junction protein, beta 6): involved in, IEA
- Gjc2 (gap junction protein, gamma 2): involved in, ISO
- Kcna1 (potassium voltage-gated channel subfamily A member 1): involved in, IMP PMID:22206926

Further genes annotated to more specific terms (4):
- Gjc1 (gap junction protein, gamma 1)
- Gjd3 (gap junction protein, delta 3)
- Slc8a1 (solute carrier family 8 member A1)
- Tbx5 (T-box transcription factor 5)
